Ceratotherium simum simum: curated Gene Ontology annotations
Source: UniProt-GOA
Evidence codes: ISS sequence or structural similarity

extracellular exosome (cellular component, GO:0070062)
- APOE (Apolipoprotein E): located in, ISS

extracellular region (cellular component, GO:0005576)
- APOE: located in, ISS

extracellular vesicle (cellular component, GO:1903561)
- APOE: located in, ISS

multivesicular body, internal vesicle (cellular component, GO:0097487)
- APOE: located in, ISS

melanosome organization (biological process, GO:0032438)
- APOE: involved in, ISS
